# Hyperkinesis

Organism: Mus musculus
Source: Rat Genome Database disease ontology annotations
Evidence codes: IMP mutant phenotype; ISO sequence orthology

Excessive movement of muscles of the body as a whole, which may be associated with organic or psychological disorders.

Genes annotated directly (55):
- Nts (neurotensin): ISO from CTD PMID:3748325
- Ngf (nerve growth factor): ISO from CTD PMID:1661212
- Drd1 (dopamine receptor D1): ISO from CTD PMID:24418703
- Tpp1 (tripeptidyl peptidase I): ISO from ClinVar PMID:25741868
- Smarca4 (SWI/SNF related, matrix associated, actin dependent regulator of chromatin, subfamily a, member 4): ISO from ClinVar PMID:25741868
- Kcnma1 (potassium large conductance calcium-activated channel, subfamily M, alpha member 1): ISO from ClinVar PMID:25741868
- Fos (Fos proto-oncogene, AP-1 transcription factor subunit): ISO from CTD PMID:18355967
- Drd2 (dopamine receptor D2): ISO from CTD PMID:1975278
- Gria1 (glutamate receptor, ionotropic, AMPA1 (alpha 1)): ISO from CTD PMID:18171924
- Gcg (glucagon): ISO from CTD PMID:9798264
- Dnah7b (dynein, axonemal, heavy chain 7B): ISO from ClinVar PMID:25741868
- Gria2 (glutamate receptor, ionotropic, AMPA2 (alpha 2)): ISO from CTD PMID:18171924
- Cck (cholecystokinin): ISO from CTD PMID:3561887
- Adcy8 (adenylate cyclase 8): ISO from CTD PMID:16914643
- Drd4 (dopamine receptor D4): ISO PMID:12459514 | ameliorates, ISO PMID:11967637
- Oxt (oxytocin): ISO from CTD PMID:18092152
- Drd3 (dopamine receptor D3): ISO from CTD PMID:16026479
- Nppc (natriuretic peptide type C): ISO from CTD PMID:11860464
- Htr7 (5-hydroxytryptamine (serotonin) receptor 7): IMP PMID:18332680
- Calca (calcitonin/calcitonin-related polypeptide, alpha): ISO from CTD PMID:6293644
- Rhobtb2 (Rho-related BTB domain containing 2): ISO from ClinVar PMID:18835386
- Tbc1d30 (TBC1 domain family, member 30): ISO from ClinVar PMID:25741868
- Scaf4 (SR-related CTD-associated factor 4): ISO from ClinVar PMID:25741868
- Sbds (SBDS ribosome maturation factor): ISO from ClinVar PMID:12496757
- Cp (ceruloplasmin): ISO from ClinVar PMID:16629161
- Med27 (mediator complex subunit 27): ISO from ClinVar PMID:25741868
- Th (tyrosine hydroxylase): ISO from CTD PMID:9822156
- Npy (neuropeptide Y): ISO from CTD PMID:19063928
- Irf2bpl (interferon regulatory factor 2 binding protein-like): ISO from ClinVar PMID:25741868
- Afg3l2 (AFG3-like AAA ATPase 2): ISO from ClinVar PMID:25741868
- Adcy5 (adenylate cyclase 5): ISO from ClinVar PMID:11310626
- Disc1 (disrupted in schizophrenia 1): ISO from CTD PMID:26754951
- Htr2c (5-hydroxytryptamine (serotonin) receptor 2C): ISO from CTD PMID:19347958
- Ngly1 (N-glycanase 1): ISO from ClinVar PMID:16199547
- Ndst1 (N-deacetylase/N-sulfotransferase (heparan glucosaminyl) 1): ISO from ClinVar PMID:25741868
- Gabbr1 (gamma-aminobutyric acid type B receptor subunit 1): ISO from CTD PMID:16990508
- Atp1a3 (ATPase, Na+/K+ transporting, alpha 3 polypeptide): ISO from ClinVar PMID:24468074
- Ptch1 (patched 1): ISO from ClinVar PMID:25741868
- Git1 (GIT ArfGAP 1): ISO from CTD PMID:21499268
- Cntnap2 (contactin associated protein-like 2): ISO from CTD PMID:21962519
- Il2 (interleukin 2): ISO from CTD PMID:8241462
- Adora2a (adenosine A2a receptor): ISO from CTD PMID:15187444
- Kif4 (kinesin family member 4): ISO from ClinVar PMID:24812067
- Nps (neuropeptide S): ISO from CTD PMID:19339610
- Adcy1 (adenylate cyclase 1): ISO from CTD PMID:16914643
- Sncg (synuclein, gamma): ISO from CTD PMID:18588534
- Slc6a3 (solute carrier family 6 (neurotransmitter transporter, dopamine), member 3): ISO from CTD PMID:18347339
- Ntrk2 (neurotrophic tyrosine kinase, receptor, type 2): ISO from CTD PMID:20826313
- Bche (butyrylcholinesterase): ISO from CTD PMID:12019200
- Crhr1 (corticotropin releasing hormone receptor 1): ISO from CTD PMID:19339610
- Map6 (microtubule-associated protein 6): ISO from CTD PMID:16046005
- Nus1 (NUS1 dehydrodolichyl diphosphate synthase subunit): ISO from ClinVar PMID:25741868
- Htr2a (5-hydroxytryptamine (serotonin) receptor 2A): ISO from CTD PMID:16300424
- Scn2a (sodium channel, voltage-gated, type II, alpha): ISO from ClinVar PMID:25741868
- Ctnnb1 (catenin beta 1): ISO from ClinVar PMID:25741868

Further genes annotated to more specific terms (3):
- Pde10a (phosphodiesterase 10A)
- Pi4k2a (phosphatidylinositol 4-kinase type 2 alpha)
- Zfp142 (zinc finger protein 142)

Identifier: DOID:9002362
Synonyms: Generalized Hyperkinesia; Generalized Hyperkinesias; Hyperkinesia; Hyperkinetic Movement; Hyperkinetic Movements; Motor Hyperactivity
Parent terms: is a Dyskinesias
Child terms with annotated genes: NEURODEVELOPMENTAL DISORDER WITH HYPERKINETIC MOVEMENTS AND DYSKINESIA (1); Neurodevelopmental Disorder with Impaired Speech and Hyperkinetic Movements (1); NEURODEVELOPMENTAL DISORDER WITH HYPERKINETIC MOVEMENTS, SEIZURES, AND STRUCTURAL BRAIN ABNORMALITIES (1); Infantile-Onset Limb and Orofacial Dyskinesia (1)
